# attachment organelle

Organism: Homo sapiens
Source: Harmonizome dataset COMPARTMENTS Text-mining Protein Localization Evidence Scores
Set type: cellular component
Association: protein-cellular component associations from automated text-mining of biomedical literature
Measurement: association by text-mining

A membrane-bounded extension of the cell, originally characterized in Mycoplasma species, that contains an electron-dense core that is part of the cytoskeleton and is oriented lengthwise and ends distally in a bulbous knob (terminal button). Required for adherence to host cells and involved in gliding motility and cell division. (Gene Ontology, GO_0033099)

Genes (21):
- NARS1 (asparaginyl-tRNA synthetase 1)
- DNM2 (dynamin 2)
- GM2A (ganglioside GM2 activator)
- TP53INP1 (tumor protein p53 inducible nuclear protein 1)
- CARS1 (cysteinyl-tRNA synthetase 1)
- CFH (complement factor H)
- SORT1 (sortilin 1)
- PSAP (prosaposin)
- PRNP (prion protein (Kanno blood group))
- NECTIN1 (nectin cell adhesion molecule 1)
- MGAT4C (MGAT4 family member C)
- GYPE (glycophorin E (MNS blood group))
- CAMK2G (calcium/calmodulin dependent protein kinase II gamma)
- LPO (lactoperoxidase)
- M6PR (mannose-6-phosphate receptor, cation dependent)
- MYO5A (myosin VA)
- CD79A (CD79a molecule)
- HPR (haptoglobin-related protein)
- CXCL8 (C-X-C motif chemokine ligand 8)
- DNAH8 (dynein axonemal heavy chain 8)
- RNASEH2A (ribonuclease H2 subunit A)
